PDGFRB (platelet derived growth factor receptor beta)
Homo sapiens, KEA3, STRING.bind library

Content: physical partners from STRING

Interacting proteins (89):
- PDGFRA (platelet derived growth factor receptor alpha)
- RAPGEF1 (Rap guanine nucleotide exchange factor 1)
- SOS1 (SOS Ras/Rac guanine nucleotide exchange factor 1)
- SHC4 (SHC adaptor protein 4)
- PIK3R1 (phosphoinositide-3-kinase regulatory subunit 1)
- NRP1 (neuropilin 1)
- PDGFB (platelet derived growth factor subunit B)
- PDGFA (platelet derived growth factor subunit A)
- STAT5A (signal transducer and activator of transcription 5A)
- LRRK2 (leucine rich repeat kinase 2)
- GAB1 (GRB2 associated binding protein 1)
- WASL (WASP like actin nucleation promoting factor)
- EPN1 (epsin 1)
- EPN2 (epsin 2)
- GRAPL (GRB2 related adaptor protein like)
- VEGFA (vascular endothelial growth factor A)
- LRRK1 (leucine rich repeat kinase 1)
- NEDD9 (neural precursor cell expressed, developmentally down-regulated 9)
- ITGAV (integrin subunit alpha V)
- GRB2 (growth factor receptor bound protein 2)
- RPS27A (ribosomal protein S27a)
- PIK3CB (phosphatidylinositol-4,5-bisphosphate 3-kinase catalytic subunit beta)
- JAK1 (Janus kinase 1)
- CBLC (Cbl proto-oncogene C)
- SRC (SRC proto-oncogene, non-receptor tyrosine kinase)
- NCK2 (NCK adaptor protein 2)
- JAK3 (Janus kinase 3)
- PTPN1 (protein tyrosine phosphatase non-receptor type 1)
- CRKL (CRK like proto-oncogene, adaptor protein)
- DNM2 (dynamin 2)
- PTPN11 (protein tyrosine phosphatase non-receptor type 11)
- FLRT3 (fibronectin leucine rich transmembrane protein 3)
- STAT1 (signal transducer and activator of transcription 1)
- LYN (LYN proto-oncogene, Src family tyrosine kinase)
- BLK (BLK proto-oncogene, Src family tyrosine kinase)
- TGM2 (transglutaminase 2)
- SOCS1 (suppressor of cytokine signaling 1)
- SHC3 (SHC adaptor protein 3)
- PIK3R2 (phosphoinositide-3-kinase regulatory subunit 2)
- VEGFC (vascular endothelial growth factor C)
- SHC2 (SHC adaptor protein 2)
- STAT3 (signal transducer and activator of transcription 3)
- GRB10 (growth factor receptor bound protein 10)
- PTEN (phosphatase and tensin homolog)
- HSP90AB1 (heat shock protein 90 alpha family class B member 1)
- EPN3 (epsin 3)
- EGFR (epidermal growth factor receptor)
- PTPRQ (protein tyrosine phosphatase receptor type Q)
- LCK (LCK proto-oncogene, Src family tyrosine kinase)
- LRP1 (LDL receptor related protein 1)
- ITGB3 (integrin subunit beta 3)
- STAT5B (signal transducer and activator of transcription 5B)
- HCK (HCK proto-oncogene, Src family tyrosine kinase)
- NHERF2 (NHERF family PDZ scaffold protein 2)
- LCT (lactase)
- PDGFC (platelet derived growth factor C)
- YES1 (YES proto-oncogene 1, Src family tyrosine kinase)
- ANOS1 (anosmin 1)
- GRAP2 (GRB2 related adaptor protein 2)
- CRK (CRK proto-oncogene, adaptor protein)
- CBL (Cbl proto-oncogene)
- TYK2 (tyrosine kinase 2)
- ENTHD1 (ENTH domain containing 1)
- DOCK4 (dedicator of cytokinesis 4)
- NHERF1 (NHERF family PDZ scaffold protein 1)
- RASA1 (RAS p21 protein activator 1)
- FGFR2 (fibroblast growth factor receptor 2)
- GRB7 (growth factor receptor bound protein 7)
- BCAR1 (BCAR1 scaffold protein, Cas family member)
- PIK3CA (phosphatidylinositol-4,5-bisphosphate 3-kinase catalytic subunit alpha)
- NCK1 (NCK adaptor protein 1)
- FYN (FYN proto-oncogene, Src family tyrosine kinase)
- PLAUR (plasminogen activator, urokinase receptor)
- PLCG1 (phospholipase C gamma 1)
- KL (klotho)
- CBLB (Cbl proto-oncogene B)
- LCTL (lactase like)
- GRAP (GRB2 related adaptor protein)
- STAT6 (signal transducer and activator of transcription 6)
- PDGFD (platelet derived growth factor D)
- JAK2 (Janus kinase 2)
- KLB (klotho beta)
- FGFR4 (fibroblast growth factor receptor 4)
- PLCG2 (phospholipase C gamma 2)
- SHC1 (SHC adaptor protein 1)
- PLAU (plasminogen activator, urokinase)
- FGR (FGR proto-oncogene, Src family tyrosine kinase)
- S1PR1 (sphingosine-1-phosphate receptor 1)
- EGF (epidermal growth factor)
